Gene list: enlarged eye anterior chamber
Species: Mus musculus (genes given as human orthologs)
Database: Harmonizome dataset MPO Gene-Phenotype Associations
Description: increased size of the space in the eye, filled with aqueous humor, and bounded anteriorly by the cornea and a small portion of the sclera and posteriorly by a small portion of the ciliary body, the iris, and part of the crystalline lens (Mammalian Phenotype Ontology, MP_0009829)
Link: http://www.informatics.jax.org/searches/Phat.cgi?id=MP:0009829
Set type: phenotype
Association: gene-phenotype associations from phenotyping studies of knockout mice
Measurement: association by various assays depending on phenotype

Genes (7):
COL8A2, EGR1, FGF9, PRSS56, RUFY2, SH3PXD2B, TDRD7
